Organism: Homo sapiens
Source: Harmonizome dataset GO Molecular Function Annotations
Set type: molecular function
Association: gene-molecular function associations from curated gene annotations
Measurement: association by literature curation

Genes (7):
PPP1R14C, PPP1R17, PPP1R1A, PPP1R1B, PPP1R1C, PPP1R2, PPP1R8

Gene set: protein serine/threonine phosphatase inhibitor activity
Stops, prevents or reduces the activity of a serine/threonine protein phosphatase, an enzyme that catalyzes the reaction: protein serine/threonine phosphate + H2O = protein serine/threonine + phosphate. (Gene Ontology, GO_0004865)
Link: http://amigo.geneontology.org/amigo/term/GO:0004865
